Hereditary spastic paraplegia
Homo sapiens, Enrichr library Rare Diseases GeneRIF Gene Lists

Set type: genes associated with a disease
Resource: https://www.ncbi.nlm.nih.gov/gene/about-generif

Genes (123):
- DPY30 (dpy-30 histone methyltransferase complex regulatory subunit)
- C19orf12 (chromosome 19 open reading frame 12)
- KIF1A (kinesin family member 1A)
- B4GALNT1 (beta-1,4-N-acetyl-galactosaminyltransferase 1)
- CPT1C (carnitine palmitoyltransferase 1C)
- DSTYK (dual serine/threonine and tyrosine protein kinase)
- GJC2 (gap junction protein gamma 2)
- NT5C2 (5'-nucleotidase, cytosolic II)
- OPA1 (OPA1 mitochondrial dynamin like GTPase)
- ABCD1 (ATP binding cassette subfamily D member 1)
- FARS2 (phenylalanyl-tRNA synthetase 2, mitochondrial)
- TFG (trafficking from ER to golgi regulator)
- GPT (glutamic--pyruvic transaminase)
- GPM6B (glycoprotein M6B)
- SPART (spartin)
- KCNA2 (potassium voltage-gated channel subfamily A member 2)
- DNM1L (dynamin 1L)
- ATL1 (atlastin GTPase 1)
- GBA2 (glucosylceramidase beta 2)
- ALDH16A1 (aldehyde dehydrogenase 16 family member A1)
- UBQLN2 (ubiquilin 2)
- KIF1C (kinesin family member 1C)
- TBL1XR1 (TBL1X/Y related 1)
- WWP1 (WW domain containing E3 ubiquitin protein ligase 1)
- RTN1 (reticulon 1)
- ATXN2 (ataxin 2)
- VPS37A (VPS37A subunit of ESCRT-I)
- PLP1 (proteolipid protein 1)
- DNM2 (dynamin 2)
- ERLIN2 (ER lipid raft associated 2)
- IST1 (IST1 factor associated with ESCRT-III)
- PI4K2A (phosphatidylinositol 4-kinase type 2 alpha)
- GAN (gigaxonin)
- ATAD3A (ATPase family AAA domain containing 3A)
- LONP1 (lon peptidase 1, mitochondrial)
- SPG41 (spastic paraplegia 41 (autosomal dominant))
- ZFYVE26 (zinc finger FYVE-type containing 26)
- ATL2 (atlastin GTPase 2)
- REEP1 (receptor accessory protein 1)
- AFG3L2 (AFG3 like matrix AAA peptidase subunit 2)
- REEP2 (receptor accessory protein 2)
- POLR3A (RNA polymerase III subunit A)
- COQ7 (coenzyme Q7, hydroxylase)
- SACS (sacsin molecular chaperone)
- SPG38 (spastic paraplegia 38 (autosomal dominant, Silver syndrome))
- SPTLC2 (serine palmitoyltransferase long chain base subunit 2)
- BSCL2 (BSCL2 lipid droplet biogenesis associated, seipin)
- FA2H (fatty acid 2-hydroxylase)
- NIPA1 (NIPA magnesium transporter 1)
- ATP13A2 (ATPase cation transporting 13A2)
- CYP2U1 (cytochrome P450 family 2 subfamily U member 1)
- TECPR2 (tectonin beta-propeller repeat containing 2)
- CCT5 (chaperonin containing TCP1 subunit 5)
- SLC2A1 (solute carrier family 2 member 1)
- MT-ATP6 (mitochondrially encoded ATP synthase 6)
- DDHD2 (DDHD domain containing 2)
- CLPP (caseinolytic mitochondrial matrix peptidase proteolytic subunit)
- SYNE1 (spectrin repeat containing nuclear envelope protein 1)
- FSHMD1A (facioscapulohumeral muscular dystrophy 1A)
- CHD8 (chromodomain helicase DNA binding protein 8)
- DCTN1 (dynactin subunit 1)
- DARS2 (aspartyl-tRNA synthetase 2, mitochondrial)
- DYNC1H1 (dynein cytoplasmic 1 heavy chain 1)
- ZFYVE27 (zinc finger FYVE-type containing 27)
- ATL3 (atlastin GTPase 3)
- PLA2G6 (phospholipase A2 group VI)
- DDHD1 (DDHD domain containing 1)
- MTRFR (mitochondrial translation release factor in rescue)
- KLC2 (kinesin light chain 2)
- RTN2 (reticulon 2)
- AFG3L1P (AFG3 like matrix AAA peptidase subunit 1, pseudogene)
- KY (kyphoscoliosis peptidase)
- CYP7B1 (cytochrome P450 family 7 subfamily B member 1)
- SPAST (spastin)
- L1CAM (L1 cell adhesion molecule)
- TUBA1A (tubulin alpha 1a)
- BICD2 (BICD cargo adaptor 2)
- SERAC1 (serine active site containing 1)
- ATXN3 (ataxin 3)
- WASHC5 (WASH complex subunit 5)
- NOP56 (NOP56 ribonucleoprotein)
- EGFR (epidermal growth factor receptor)
- ATP2B4 (ATPase plasma membrane Ca2+ transporting 4)
- KIF5A (kinesin family member 5A)
- SPG11 (SPG11 vesicle trafficking associated, spatacsin)
- WWOX (WW domain containing oxidoreductase)
- ALDH18A1 (aldehyde dehydrogenase 18 family member A1)
- ALS2 (alsin Rho guanine nucleotide exchange factor ALS2)
- SPG7 (SPG7 matrix AAA peptidase subunit, paraplegin)
- CSF1R (colony stimulating factor 1 receptor)
- DPP6 (dipeptidyl peptidase like 6)
- CAPN1 (calpain 1)
- LYST (lysosomal trafficking regulator)
- VAMP1 (vesicle associated membrane protein 1)
- BMPR2 (bone morphogenetic protein receptor type 2)
- TUBB4A (tubulin beta 4A class IVa)
- EXOSC3 (exosome component 3)
- C9orf72 (C9orf72-SMCR8 complex subunit)
- F12 (coagulation factor XII)
- SPG21 (SPG21 abhydrolase domain containing, maspardin)
- KLC4 (kinesin light chain 4)
- HSPE1 (heat shock protein family E (Hsp10) member 1)
- IBA57 (iron-sulfur cluster assembly factor IBA57)
- VCP (valosin containing protein)
- AP4B1 (adaptor related protein complex 4 subunit beta 1)
- ATG9A (autophagy related 9A)
- CHD7 (chromodomain helicase DNA binding protein 7)
- MAP1LC3C (microtubule associated protein 1 light chain 3 gamma)
- OPA3 (outer mitochondrial membrane lipid metabolism regulator OPA3)
- SLC33A1 (solute carrier family 33 member 1)
- TRPS1 (transcriptional repressor GATA binding 1)
- PNPLA6 (patatin like domain 6, lysophospholipase)
- AP5B1 (adaptor related protein complex 5 subunit beta 1)
- HSPD1 (heat shock protein family D (Hsp60) member 1)
- SELENOI (selenoprotein I)
- AP4S1 (adaptor related protein complex 4 subunit sigma 1)
- MAG (myelin associated glycoprotein)
- ATXN1 (ataxin 1)
- MAP2K4 (mitogen-activated protein kinase kinase 4)
- NIPAL3 (NIPA like domain containing 3)
- EPS15 (epidermal growth factor receptor pathway substrate 15)
- WASH6P (WASP family homolog 6, pseudogene)
- SPG19 (spastic paraplegia 19 (autosomal dominant))
